Regulator: Celf3 (CUGBP, Elav-like family member 3)
Species: Mus musculus
Database: RegNetwork

Targets (1):
- Ccna2 (cyclin A2)
